LINC00957
Homo sapiens, Enrichr library lncHUB lncRNA Co-Expression

Set type: genes whose expression correlates most with the named gene across public RNA-seq samples
Resource: https://amp.pharm.mssm.edu/lnchub/

Genes (100):
AKAIN1, ANO5, APLP1, ATP1A3, B4GAT1, BEGAIN, BEX1, BSCL2, C3orf18, CAMK2B, CDK5R2, CDS2, CELF3, CELF4, CELF6, CHGA, CHGB, CHRNA3, CHRNB2, CPLX2, CYB561, DBH, DDC, DGKK, DISP2,
DMRTC1, DMRTC1B, DMTN, DRD2, DUSP26, DYNC1I1, EEF1A2, FAIM2, GARNL3, GPRASP1, GPRASP2, HAND2, HCN1, HNRNPUL2-BSCL2, HS6ST3, IDS, ISCU, JAKMIP1, JPH4, L1CAM, LYSMD2, MAB21L1, MAP6, MAPRE3, NAP1L5,
NDRG4, NYAP1, P4HTM, PAK3, PHOX2A, PHOX2B, PLCD4, PLCXD3, PPP2R5B, PTPRN, PTPRN2, QDPR, RAB3A, RAB3C, RASA4, RASA4B, RIMBP2, RUNDC3A, SCAMP5, SCG2, SCG5, SCN3B, SEZ6L2, SGSM1, SHF,
SLC24A2, SLC8A2, ST8SIA3, STMN2, SYNGR3, SYP, SYT4, TAGLN3, TCEAL6, TCEAL7, TERF2IP, TH, TMEM130, TMEM179, TMEM63C, TMIE, TMOD1, TMX4, TSTD2, TUB, UBE2QL1, UNC5A, UNC80, ZFYVE27, ZNF540
